Transcription factor: MEF2C (myocyte enhancer factor 2C)
Species: Homo sapiens
Database: ChEA3 tissue library, liver
Content: genes co-expressed with the factor in samples of this tissue

Co-expressed genes (300):
KLHL6, TASL, TPTEP1, HTR2A, SLC9A9, ZC3H6, BBOF1, RP11-726G1.1, WHAMMP3, PAIP2, PHACTR1, LY6G6E, GSTM5, SLC8A3, MCTP1, MAX, MTURN, TZMP1, P2RX1, LILRA1, DUSP19, IRAG2, NCBP2L, GUCY1B1, XXBAC-BPG32J3.20,
CCDC18, SNAP23, KIF28P, TEX9, EFCAB13, RP11-632K20.2, F2RL3, MTRF1L, GLYATL1P1, ADGRE1, SLC18A2, MPL, PIP4P2, P2RY1, FLI1, METTL21EP, GGTA1P, TRAPPC3L, TUBA8, CD226, SRSF6, TRIM40, TRIM58, MOB1A, ENPP7P10,
ZNF22, ZNF876P, ESAM, C12orf76, TXNL4B, GPR55, CCDC148, GUCY1A1, GAPT, RP3-370M22.8, FYB1, NEXN, QTMAN, ELK3, INKA1, ZNF438, FAM30C, DNM3, WHAMMP2, CD84, ENPP7P8, SH3BGRL, MBNL1, CAVIN2, SLC24A3,
CCT6A3P, PELI2, RP11-460G11.2, NPPA, GNG11, Z97634.3, TMC3, FAM187B2P, CRBN, CMAHP, PRKAR2B, GRAP2, CCDC175, ASS1P1, RAB37, MED12L, MEIS1, KIFAP3, DYTN, LSM1, CXCR2P1, MARCKSL1P2, AKAP19, LIMS1, TM6SF1,
TLR5, SCLT1, RP1-274L7.4, KIAA2012, AC093616.4, DGKG, HACD4, PPBPP2, BANK1, AP000705.8, MLH3, RGS10, CFAP161, GP6, ENKUR, KIF2A, FAM81B, TMEM40, RP11-1180F24.1, BEND2, PXT1, CPNE5, RP11-628J14.1, RP11-142C4.5, STON2,
RGS6, TLK1, ANKRD55, PTCRA, SETMAR, RPL37AP1, CTD-3092A11.1, AL356053.1, PF4, TP53TG3D, SELP, GNB5, GLYATL1P2, GP1BA, ITGB3, GP9, PIP4K2A, PLEKHO1, MFSD1, E2F6P4, ARMC3, CNST, AC007906.1, ZEB2, EFHC2,
MPIG6B, SKAP2, P2RY12, ZNF271P, AL078584.1, DRC7, LRRC32, NT5C3A, SH3BGRL2, SVIP, TNNC2, DDX11L1, ACRBP, CMTM5, PTP4A2P2, LGALS12, ARHGEF9, DAPP1, ALOX12, LY6G6F, PRR29, F13A1, CLK3P2, PDE6H, ZCCHC17,
RRM2P3, LMOD3, SCFD2, RP11-142C4.4, RPL23AP37, MAP3K7CL, NRGN, RSU1, NXF3, H2AC6, TUBB1, KLRA1P, TREML1, LYPLAL1, GRM6, HDAC9, PCMTD1, ZNF365, NIPSNAP3B, TRPC2, ACCSL, VN1R110P, CCL5, NT5C3AP1, SLFN14,
VEPH1, RNF212B, TPT1P4, RABGAP1L, SCGB1C2, SHOC2, RGS18, FAM187A, SECISBP2, TRBV7-5, LANCL3, ACSBG1, MORC1, SPX, ILK, CEP41, RP11-578F21.9, LINC00680, RARRES2P4, GPSM3, ROPN1L, PVALB, NAT8B, PSTPIP2, RD3L,
GNG8, NDUFAF4P3, ZNF185, AP1S2, HNRNPA1P40, FRMD3, GMFG, RP11-179A10.2, IRAK3, NBEAP1, CTD-3214H19.16, BPIFB3, CLEC12A, LY6G5C, CD27, RP11-420K14.3, ITGA2B, CARD8, CH17-472G23.2, EVI2A, MARCHF2, SEPTIN6, ELOVL7, LAT, KCNMB1,
PLAAT1, SMIM5, TBXAS1, SLA2, LRRC8B, POC1B, TRBV7-2, KCNA3, SNN, TRBV5-4, GP1BB, CCT6A2P, RAP2B, H3C10, GSTA6P, RP1-34B20.4, TTC33, ATL1, TRBV28, OR2B2, OR2L13, OR2B6, STX7, ZFAND1, LOXHD1,
TPH1, RUFY1, FERMT3, SCGB1C1, STXBP3, PF4V1, AC006509.7, DDX11L9, DDX11L16, FOXP1, CD48, CARD16, LSMEM1, MAPRE2, PCP2, GP5, MFAP3L, NEGR1, MTHFD2L, FTH1P8, LEPROT, TMEM91, STMP1, CHRNA2, PTGS1
